Organism: Homo sapiens
Source: ChEA3 tissue library, osteoblast
Content: genes co-expressed with the factor in samples of this tissue

Co-expressed genes (300):
HMBOX1, ZBTB41, PTPDC1, GNA13, OSBPL8, ZNF836, TOGARAM1, HAPSTR1, COP1, DMXL2, LYST, ARFGEF2, SLC39A9, ANKIB1, SATB2, SKIC3, ZNF780B, MLH3, ZNF845, CPEB4, MGA, NTNG2, SLFN5, RAP2A, MED13,
DHX32, BRWD1, ARHGEF6, SWT1, CDYL, INO80D, ZSCAN20, ZNF518A, DNAJC13, UBR2, ARL4C, ZNF570, PIKFYVE, AVL9, MKLN1, SNX13, WASHC4, ZZZ3, GDAP2, CMTR2, DMXL1, ZNF638, STXBP5, GAN, ZNF136,
TRPM7, KIF27, ZCCHC14, CCSER2, RASAL2, ACAP2, ZBTB43, FRS2, VCPIP1, SMG1, TDRD3, LRRC58, SBNO1, STAM, TRAPPC8, EXOC1, BACH1, RP11-113D6.10, IARS1, DDHD1, ZNF780A, MINDY4, RELCH, WDR7, WDFY3,
ZNF148, FBXL4, CEP350, ATMIN, LRRC37B, GPATCH2, ZXDA, SPG11, ZNF813, RAB3GAP2, ATP6V1A, TULP4, SHPRH, MIB1, JMJD1C, KIDINS220, DENND4C, KANSL1L, PTPN4, IFT70A, ATG2B, NSUN3, NBAS, TET2, PRSS23,
HLCS, USP34, STT3B, MYO9A, ZNF624, SERINC5, ZNF468, SETX, ZFYVE16, RICTOR, CPNE8, TRIM13, ZNF132, TENT2, ARHGAP31, HECTD1, ZBTB37, VPS50, ATF2, CCDC171, USP9X, ZNF549, CRYBG3, EFCAB13, FER,
ZNF417, TMEM33, BIRC6, VPS8, LINC00674, INVS, MXD1, ANKRD12, TMX2P1, PFKFB2, DDI2, GAPVD1, RB1CC1, ZFYVE9, SPAG9, VPS13C, ZSCAN31, EPC2, KDM5A, ZNF252P, CBLB, ZNF407, RESF1, FMO5, BRD10,
PLEKHM3, HEATR5B, ZNF566, ZNF644, ZNF737, CPLANE1, GPATCH2L, WASHC5, PRDM10, USP45, LINS1, ARHGAP12, ZNF623, BTBD8, NUFIP2, RO60, ZNF14, FOXN2, RLIM, LRRC37A16P, ANKRD44, VPS13D, RAB11FIP1P1, NCR3LG1, TNKS2,
ZYG11B, ZNF221, EBF1, RNF169, EPDR1, ATXN1, ATAD2B, RANBP2, ZC3H11A, TLR6, RP11-23J9.7, PIK3C2A, NSMAF, RIMOC1, SLC4A7, TRIP11, ZXDB, ZNF708, CHIC1, ZNF81, RAPGEF2, JAK2, TRPS1, ATL3, DENND1B,
ATM, INSIG1, CTD-2547E10.6, GS1-124K5.2, CATSPERT, BLTP1, ESR1, ATR, FAM151B, ZNF652, MAP3K2, ASTE1, BROX, PTAR1, TMTC3, SPIRE1, VPS41, PCNX4, CHD9, KALRN, CAMSAP2, KMT2C, PYGO1, ZBED6, PTPN14,
HSPA9, ZNF555, DCUN1D4, RAB10, LNPEP, SYNE1, TNKS, PIAS2, RP11-353N4.5, RP11-792A8.3, MACF1, CSNK1A1, ATP7A, FNIP1, TAS2R31, SMG1P4, HIPK3, RP11-541M12.3, RALGAPA1, ASAH2B, DYNC2H1, PCNX2, ZNF613, RLF, AHR,
CHM, ZNF322, SLC30A7, MSANTD4, THUMPD1, HERC1, RNMT, UVRAG, MIA2, JMY, ULK4, GCC1, FBXO25, FAT1, ZNF350, ZNF484, ZMYM6, CA13, PARG, ENPP7P12, SETD7, ARFGEF1, CYP51A1, CSNK1G3, JHY,
EFR3A, ZCCHC7, PIK3CA, MTDH, LNX2, CDK13, DNAJC3, ZNF236, DSEL, DST, PIGN, ZNF808, PDSS1P1, BBS9, PHF20L1, PDP1, AL356053.1, SLC71A1, KLF12, IQGAP1, PLG, NAA30, ERCC6L2, ALMS1, MAPK10

Transcription factor: ZNF525 (zinc finger protein 525)
